Relations of Homo sapiens UCP2 in MSigDB transcription factor motif sets, through Pathway Commons

UCP2 has its expression controlled by HNF1A; LEF1; TCF4.